microRNA set: GO0051287 nad binding
Species: Homo sapiens
Database: miEAA, miRWalk GO mature

microRNAs (86):
hsa-miR-335-5p, hsa-miR-769-3p, hsa-miR-497-5p, hsa-miR-342-3p, hsa-miR-93-3p, hsa-miR-940, hsa-miR-766-3p, hsa-miR-210-3p, hsa-miR-185-5p, hsa-miR-137-3p, hsa-miR-1301-3p, hsa-miR-320a-3p, hsa-miR-25-3p, hsa-miR-339-5p, hsa-miR-149-5p, hsa-miR-26b-5p, hsa-miR-877-3p, hsa-miR-501-5p, hsa-miR-20a-5p, hsa-miR-10b-5p, hsa-miR-27a-3p, hsa-miR-223-3p, hsa-miR-29c-3p, hsa-miR-21-5p, hsa-miR-98-5p,
hsa-miR-155-5p, hsa-miR-142-3p, hsa-miR-644a, hsa-miR-103a-2-5p, hsa-miR-874-3p, hsa-miR-1260b, hsa-miR-92b-3p, hsa-miR-183-5p, hsa-miR-26a-5p, hsa-miR-346, hsa-miR-15b-5p, hsa-miR-615-3p, hsa-miR-103a-3p, hsa-miR-24-3p, hsa-miR-1180-3p, hsa-miR-331-3p, hsa-miR-34a-5p, hsa-miR-1225-3p, hsa-miR-125a-5p, hsa-miR-192-5p, hsa-miR-23b-3p, hsa-miR-215-5p, hsa-miR-107, hsa-miR-186-3p, hsa-let-7a-5p,
hsa-miR-1226-3p, hsa-miR-17-5p, hsa-miR-197-3p, hsa-miR-16-5p, hsa-miR-423-5p, hsa-miR-17-3p, hsa-miR-1-3p, hsa-miR-193b-3p, hsa-miR-484, hsa-miR-30b-5p, hsa-miR-29b-2-5p, hsa-let-7b-5p, hsa-miR-99a-5p, hsa-miR-106b-5p, hsa-miR-375-3p, hsa-miR-29b-3p, hsa-miR-324-5p, hsa-miR-221-3p, hsa-miR-124-3p, hsa-miR-92a-3p, hsa-miR-324-3p, hsa-miR-186-5p, hsa-miR-342-5p, hsa-miR-1229-3p, hsa-miR-30a-5p,
hsa-miR-93-5p, hsa-miR-9-5p, hsa-miR-296-3p, hsa-miR-128-3p, hsa-miR-106b-3p, hsa-miR-196b-5p, hsa-miR-100-5p, hsa-miR-125b-5p, hsa-miR-96-5p, hsa-miR-10a-5p, hsa-miR-15a-5p
